Organism: Homo sapiens
Source: Enrichr library Jensen TISSUES
Set type: genes or proteins expressed in a tissue or cell type
Resource: http://tissues.jensenlab.org/

Genes (11):
ADGRB3 C1orf116 C1QL1 C1QL3 C1QL4 CHD1 DEFB110 DSTN FCRLB SECTM1 VMO1

Gene set: Vitelline_membrane
